Organism: Homo sapiens
Source: Orphanet rare diseases and associated genes

Associated genes (1):
- NR0B1 (nuclear receptor subfamily 0 group B member 1): disease-causing germline mutation(s) (loss of function), PMID:20301604

Disease: X-linked adrenal hypoplasia congenita
A rare genetic adrenal disease characterized by primary adrenal insufficiency (AI) and/or hypogonadotropic hypogonadism (HH). Male patients typically present with AI with acute onset in infancy or insidious onset in childhood. Clinical features of AI include hyperpigmentation, vomiting, poor feeding, failure to thrive, seizures, vascular collapse, and sometimes sudden death. HH manifests later as delayed or arrested puberty. In rare cases, patients become symptomatic in early adulthood with delayed-onset AI, partial HH, and/or infertility. Histologically, the adrenal glands lack the permanent adult cortical zone. The remaining cells are larger than fetal adrenal cells (''cytomegalic'') and contain characteristic nuclear inclusions.
Identifier: ORPHA:95702
Parent terms: is a Endocrinopathy with congenital hypogonadotropic hypogonadism as a major feature; is a Adrenal hypoplasia congenita
